BICR56
Homo sapiens, Harmonizome dataset CCLE Cell Line Gene Mutation Profiles

cell line derived from upper_aerodigestive_tract (Cancer Cell Line Encyclopedia)

Set type: cell line
Association: gene-cell line associations by mutation of gene in cell line
Measurement: gene mutation by hybrid capture sequencing

Genes (105):
- AAK1 (AP2 associated kinase 1)
- ACACA (acetyl-CoA carboxylase alpha)
- ACSL6 (acyl-CoA synthetase long chain family member 6)
- ACVR1B (activin A receptor type 1B)
- ADAM17 (ADAM metallopeptidase domain 17)
- ADAM28 (ADAM metallopeptidase domain 28)
- ADAM29 (ADAM metallopeptidase domain 29)
- AKAP12 (A-kinase anchoring protein 12)
- ALPK1 (alpha kinase 1)
- ALPK2 (alpha kinase 2)
- APAF1 (apoptotic peptidase activating factor 1)
- ARHGEF7 (Rho guanine nucleotide exchange factor 7)
- ARID1A (AT-rich interaction domain 1A)
- ATRX (ATRX chromatin remodeler)
- BCR (BCR activator of RhoGEF and GTPase)
- CDK11A (cyclin dependent kinase 11A)
- CDK17 (cyclin dependent kinase 17)
- CDK18 (cyclin dependent kinase 18)
- CEP43 (centrosomal protein 43)
- CIT (citron rho-interacting serine/threonine kinase)
- CLTCL1 (clathrin heavy chain like 1)
- CNTN5 (contactin 5)
- CREB3L2 (cAMP responsive element binding protein 3 like 2)
- CREBBP (CREB binding lysine acetyltransferase)
- CSMD3 (CUB and Sushi multiple domains 3)
- CTNNA2 (catenin alpha 2)
- CXCL12 (C-X-C motif chemokine ligand 12)
- DDX10 (DEAD-box helicase 10)
- EIF2AK4 (eukaryotic translation initiation factor 2 alpha kinase 4)
- EIF4E (eukaryotic translation initiation factor 4E)
- EPHA6 (EPH receptor A6)
- ETV1 (ETS variant transcription factor 1)
- EXT1 (exostosin glycosyltransferase 1)
- FANCD2 (FA complementation group D2)
- FBN2 (fibrillin 2)
- FLI1 (Fli-1 proto-oncogene, ETS transcription factor)
- FN1 (fibronectin 1)
- GNAS (GNAS complex locus)
- GPR183 (G protein-coupled receptor 183)
- GRIA3 (glutamate ionotropic receptor AMPA type subunit 3)
- GUCY2C (guanylate cyclase 2C)
- HIF1A (hypoxia inducible factor 1 subunit alpha)
- HNF1A (HNF1 homeobox A)
- IGF1R (insulin like growth factor 1 receptor)
- IKBKE (inhibitor of nuclear factor kappa B kinase subunit epsilon)
- IL6ST (interleukin 6 cytokine family signal transducer)
- ILK (integrin linked kinase)
- ITPR2 (inositol 1,4,5-trisphosphate receptor type 2)
- JAG1 (jagged canonical Notch ligand 1)
- KDR (kinase insert domain receptor)
- KLK7 (kallikrein related peptidase 7)
- LTK (leukocyte receptor tyrosine kinase)
- MAF (MAF bZIP transcription factor)
- MAML3 (mastermind like transcriptional coactivator 3)
- MAP2K4 (mitogen-activated protein kinase kinase 4)
- MAP3K1 (mitogen-activated protein kinase kinase kinase 1)
- MAP3K14 (mitogen-activated protein kinase kinase kinase 14)
- MAPKBP1 (mitogen-activated protein kinase binding protein 1)
- MCF2 (MCF.2 cell line derived transforming sequence)
- MITF (melanocyte inducing transcription factor)
- MLLT6 (MLLT6, PHD finger containing)
- MPL (MPL proto-oncogene, thrombopoietin receptor)
- NCAM1 (neural cell adhesion molecule 1)
- NCOA1 (nuclear receptor coactivator 1)
- NEK3 (NIMA related kinase 3)
- NF1 (neurofibromin 1)
- NFATC1 (nuclear factor of activated T cells 1)
- NIN (ninein)
- NOTCH1 (notch receptor 1)
- NPM1 (nucleophosmin 1)
- NPR1 (natriuretic peptide receptor 1)
- NR1H2 (nuclear receptor subfamily 1 group H member 2)
- PAX5 (paired box 5)
- PDGFRA (platelet derived growth factor receptor alpha)
- PGR (progesterone receptor)
- PIK3C2G (phosphatidylinositol-4-phosphate 3-kinase catalytic subunit type 2 gamma)
- PIK3R4 (phosphoinositide-3-kinase regulatory subunit 4)
- PMS1 (PMS1 homolog 1, mismatch repair system component)
- PRKDC (protein kinase, DNA-activated, catalytic subunit)
- RANBP17 (RAN binding protein 17)
- RECQL4 (RecQ like helicase 4)
- RGL3 (ral guanine nucleotide dissociation stimulator like 3)
- ROBO2 (roundabout guidance receptor 2)
- RPS6KA5 (ribosomal protein S6 kinase A5)
- RPS6KL1 (ribosomal protein S6 kinase like 1)
- SACS (sacsin molecular chaperone)
- SCD5 (stearoyl-CoA desaturase 5)
- SLC6A8 (solute carrier family 6 member 8)
- SORL1 (sortilin related receptor 1)
- STK31 (serine/threonine kinase 31)
- STK36 (serine/threonine kinase 36)
- SULF2 (sulfatase 2)
- TCF21 (transcription factor 21)
- TEC (tec protein tyrosine kinase)
- TGFBR2 (transforming growth factor beta receptor 2)
- TLK1 (tousled like kinase 1)
- TMEM123 (transmembrane protein 123)
- TNRC6B (trinucleotide repeat containing adaptor 6B)
- TP53 (tumor protein p53)
- TP63 (tumor protein p63)
- TTBK1 (tau tubulin kinase 1)
- TTN (titin)
- TXK (TXK tyrosine kinase)
- VEGFC (vascular endothelial growth factor C)
- YWHAH (tyrosine 3-monooxygenase/tryptophan 5-monooxygenase activation protein eta)
